# DYRK3 (dual specificity tyrosine phosphorylation regulated kinase 3)

Organism: Homo sapiens
Source: KEA3, HIPPIE library
Content: binding partners from HIPPIE

Interacting proteins (105):
ZNF326 ESR2 NCSTN NEK4 RBM10 HDAC11 ARGLU1 ZCCHC10 APP TOE1 CIP2A DDX23 CHD3 JUN MKI67 FLNB SMU1 CTNNBL1 KAT5 SIRT7 PHGDH KDM1A LUC7L2 SRSF11 LIMA1
DYRK3 THOC1 SIRT1 LOXL2 OBSL1 TOP1 PRPF6 SUPT16H SUPT5H TSSC4 RNF113A MYBBP1A SRCAP DDX21 G3BP1 FANCC PKM BMI1 ZNF830 RBM14 SORL1 SNIP1 TTC14 NOLC1 SRSF1
DUSP23 UBD WWOX VTN SUMO2 XAB2 TPR CHD4 PFN2 PRNP NUP62 MSH2 SRSF5 MYC XPO1 TOP2B SRSF3 PPIE SAP18 WDR18 U2AF1 SEPTIN7 HNRNPU CEP70 SNRPE
SRSF10 EGFR PPP2R5E PDHA1 NTRK1 SRSF7 FRA10AC1 U2AF2 MFAP1 CUL7 AURKA SMARCA5 HSD17B8 EFTUD2 ADGB RBP2 DDX41 CERK PPP2CB TRA2A FBXO25 LARP1 GRB2 FKBP6 THRAP3
RPS7 SAFB2 NEDD4L MND1 SNW1
